# Tafetinib

Organism: Homo sapiens
Source: Probes & Drugs

Targets (7):
- KDR (kinase insert domain receptor): inhibitor; biochemical pActivity 8.3
- KIT (KIT proto-oncogene, receptor tyrosine kinase): biochemical pActivity 8.46
- FLT4 (fms related receptor tyrosine kinase 4): inhibitor; biochemical pActivity 7.92
- FLT3 (fms related receptor tyrosine kinase 3): inhibitor; biochemical pActivity 7.68
- PDGFRB (platelet derived growth factor receptor beta): inhibitor; biochemical pActivity 7.85
- FLT1 (fms related receptor tyrosine kinase 1): inhibitor; biochemical pActivity 8.89
- RET (ret proto-oncogene): inhibitor; biochemical pActivity 7.17
